GO term: mannosyl-inositol phosphorylceramide biosynthetic process
Species: Candida albicans SC5314
Database: Gene Ontology annotations
Description: The chemical reactions and pathways resulting in the formation of mannosyl-inositol phosphorylceramide, any lipid with a phosphodiester bridge between an inositol residue and the ceramide group which contains a phosphoryl (-P(O)=) groups and a mannose derivative.
Identifier: GO:0051999
Synonyms: mannose inositol phosphoceramide biosynthetic process; mannose-inositol-P-ceramide (MIPC) biosynthetic process; mannosyl-inositol phosphorylceramide anabolism; mannosyl-inositol phosphorylceramide biosynthesis; mannosyl-inositol phosphorylceramide formation; mannosyl-inositol phosphorylceramide synthesis
Parent terms: is a mannosyl-inositol phosphorylceramide metabolic process; is a glycosphingolipid biosynthetic process; is a phospholipid biosynthetic process
Aspect: biological process
Evidence codes: IBA biological aspect of ancestor

Genes annotated directly (1):
- MIT1 (mannosylinositol phosphorylceramide synthase catalytic subunit): involved in, IBA
